# hypomyelinating leukodystrophy

Organism: Xenopus tropicalis
Source: Alliance of Genome Resources disease annotations
Evidence codes: IEA electronic annotation

A leukodystrophy characterized by improper formation of the myelin sheath in the central nervous system resulting in T2 hyperintensity and variable T1 signal on magnetic resonance imaging.

Associated genes (9):
- polr3a (polymerase (RNA) III (DNA directed) polypeptide A, 155kDa): implicated via orthology, IEA based on RPO31 (Sce)
- polr3b (polymerase (RNA) III (DNA directed) polypeptide B): implicated via orthology, IEA based on RET1 (Sce)
- LOC100494563 (myelin and lymphocyte protein): implicated via orthology, IEA based on MAL (Hsa)
- polr1a (polymerase (RNA) I polypeptide A): implicated via orthology, IEA based on POLR1A (Hsa)
- degs1 (delta(4)-desaturase, sphingolipid 1): implicated via orthology, IEA based on degs1 (Dre)
- polr3k (polymerase (RNA) III (DNA directed) polypeptide K, 12.3 kDa): implicated via orthology, IEA based on RPC11 (Sce)
- polr1c (RNA polymerase I and III subunit C): implicated via orthology, IEA based on RPC40 (Sce)
- XB5862139 (provisional ortholog of mal, T cell differentiation protein): implicated via orthology, IEA based on MAL (Hsa)
- mal (mal, T cell differentiation protein): implicated via orthology, IEA based on MAL (Hsa)

Further genes annotated to more specific terms (23):
- aimp2 (aminoacyl tRNA synthetase complex-interacting multifunctional protein 2)
- cnp (2',3'-cyclic nucleotide 3' phosphodiesterase)
- XB22041735 (provisional ortholog of ring finger protein 220)
- rars1 (arginyl-tRNA synthetase 1)
- tmem63a (transmembrane protein 63A)
- pycr1 (pyrroline-5-carboxylate reductase family, member 1)
- tubb4a (tubulin beta 4A class IVa)
- tmem163 (transmembrane protein 163)
- hspd1 (heat shock protein family D (Hsp60) member 1)
- gjc2 (gap junction protein gamma 2)
- cldn11 (claudin 11 (oligodendrocyte transmembrane protein))
- hikeshi (heat shock protein nuclear import factor hikeshi)
- vps11 (VPS11, CORVET/HOPS core subunit)
- eprs1 (glutamyl-prolyl-tRNA synthetase 1)
- plp1 (proteolipid protein 1)
- hycc2 (hyccin PI4KA lipid kinase complex subunit 2)
- hycc1 (hyccin PI4KA lipid kinase complex subunit 1)
- tmem106b (transmembrane protein 106B)
- aimp1 (aminoacyl tRNA synthetase complex-interacting multifunctional protein 1)
- slc35b2 (solute carrier family 35 member B2)
- atp11a (ATPase, class VI, type 11A)
- rnf220 (ring finger protein 220, gene 1)
- ufm1 (ubiquitin-fold modifier 1)

Identifier: DOID:0060786
Synonyms: HLD
Parent terms: is a leukodystrophy; is a Hereditary Central Nervous System Demyelinating Diseases
Child terms with annotated genes: hypomyelinating leukodystrophy 2 (1); hypomyelinating leukodystrophy 10 (1); hypomyelinating leukodystrophy 4 (1); hypomyelinating leukodystrophy 3 (1); hypomyelinating leukodystrophy 9 (1); hypomyelinating leukodystrophy 11 (1); hypomyelinating leukodystrophy 5 (2); hypomyelinating leukodystrophy 7 (1); hypomyelinating leukodystrophy 13 (1); hypomyelinating leukodystrophy 12 (1); hypomyelinating leukodystrophy 8 (1); hypomyelinating leukodystrophy 6 (1); hypomyelinating leukodystrophy 23 (2); hypomyelinating leukodystrophy 15 (1); hypomyelinating leukodystrophy 18 (1); hypomyelinating leukodystrophy 19 (1); hypomyelinating leukodystrophy 25 (1); hypomyelinating leukodystrophy 22 (1); hypomyelinating leukodystrophy 26 (1); hypomyelinating leukodystrophy 17 (1); hypomyelinating leukodystrophy 16 (1); hypomyelinating leukodystrophy 24 (1); hypomyelinating leukodystrophy 21 (1); hypomyelinating leukodystrophy 14 (1); hypomyelinating leukodystrophy 20 (1); Pelizaeus-Merzbacher disease (1)
